# Enlarged Testis MP:0001148

Organism: Mus musculus
Source: Enrichr library MGI Mammalian Phenotype Level 4 2024
Set type: genes associated with a phenotype
Resource: http://www.informatics.jax.org/

Genes (66):
Adamts12, Adgrg2, Apbb1ip, Aqp8, Atg14, Atp1b1, Cacna2d2, Camk4, Casp2, Cdkn1b, Cdkn2c, Celsr1, Chchd2, Cxcr4, Drgx, Fa2h, Fah, Fam167a, Fbxl3, Fmr1, Fstl3, Gabrg2, Gna15, Il21, Il9,
Inha, Katna1, Kcnab3, Kcnn4, Kdm4d, Kif13a, Lamtor1, Lasp1, Lgr4, Mc5r, Men1, Mfsd2a, Nf1, Nt5e, Pabir2, Pdcd7, Pdk2, Pfkm, Pi16, Pign, Pllp, Plpp6, Plxna4, Prkab1, Rab11fip2,
Reg3a, Rfk, S100a1, Sack1b, Sack1d, Sall3, Slc37a2, Sptbn1, Ssr1, Tcf21, Tgds, Tnfsf8, Tph2, Trappc1, Trp53inp2, Zc2hc1c
